# glomerulus vasculature development

Organism: Bos taurus
Source: Gene Ontology annotations
Aspect: biological process
Evidence codes: IEA electronic annotation

The biological process whose specific outcome is the progression of a glomerulus vasculature from an initial condition to its mature state. This process begins with the formation of the glomerulus vasculature and ends with the mature structure. The glomerulus vasculature is composed of the tubule structures that carry blood or lymph in the glomerulus.

Genes annotated directly (1):
- HES1 (hes family bHLH transcription factor 1): involved in, IEA

Further genes annotated to more specific terms (12):
- NOTCH1 (notch receptor 1)
- ACTA2 (actin alpha 2, smooth muscle)
- EDNRA (endothelin receptor type A)
- PECAM1 (platelet and endothelial cell adhesion molecule 1)
- PDGFRB (platelet derived growth factor receptor beta)
- TCF21 (transcription factor 21)
- BMP4 (bone morphogenetic protein 4)
- NOTCH2 (notch receptor 2)
- OSR1 (odd-skipped related transcription factor 1)
- EDN1 (endothelin 1)
- CD34 (CD34 molecule)
- EGR1 (early growth response 1)

Identifier: GO:0072012
Parent terms: is a blood vessel development; is a kidney vasculature development; part of glomerulus development
Child terms with annotated genes: glomerular endothelium development (4); glomerulus vasculature morphogenesis (4); glomerular mesangium development (5); metanephric glomerulus vasculature development (4)
